Organism: Homo sapiens
Source: Enrichr library DisGeNET
Set type: genes associated with a disease
Resource: https://www.disgenet.org

Genes (78):
AARS1, ABHD12, AIFM1, APTX, ATL1, ATP13A2, BAG3, C19orf12, CAV1, CCT5, COX6A1, DDHD1, DNAJB2, DNM2, DYNC1H1, EGR2, FBLN5, FGD4, FIG4, GAN, GARS1, GBE1, GDAP1, GJB1, GJC2,
GNB4, HARS1, HINT1, HSPB1, HSPB8, IARS2, IBA57, IGHMBP2, INF2, JPH1, KARS1, KIF1A, KIF1B, KIF5A, LITAF, LMNA, LRSAM1, MARS1, MED25, MFN2, MME, MORC2, MPZ, MTMR2, MTRFR,
NAGA, NAGLU, NDRG1, NEFH, NEFL, PIK3R5, PLEKHG5, PMP22, POLG, PRPS1, PRX, REEP1, SACS, SBF1, SBF2, SCYL1, SERPINI1, SH3TC2, SLC25A46, SOX10, SPG11, SPTLC1, SPTLC2, TFG, TRPV4,
TYMP, VCP, YARS1

Gene set: Distal sensory impairment
